GO term: modulation of chemical synaptic transmission
Species: Caenorhabditis elegans
Database: Gene Ontology annotations
Description: Any process that modulates the frequency or amplitude of synaptic transmission, the process of communication from a neuron to a target (neuron, muscle, or secretory cell) across a synapse. Amplitude, in this case, refers to the change in postsynaptic membrane potential due to a single instance of synaptic transmission.
Identifier: GO:0050804
Synonyms: regulation of chemical synaptic transmission; regulation of synaptic transmission
Parent terms: is a regulation of trans-synaptic signaling
Regulates: regulates chemical synaptic transmission
Child terms with annotated genes: regulation of synaptic transmission, cholinergic (32); regulation of synaptic transmission, dopaminergic (1); regulation of synaptic transmission, GABAergic (12); regulation of neurotransmitter secretion (36); regulation of synaptic plasticity (3); negative regulation of synaptic transmission (5); positive regulation of synaptic transmission (33); regulation of synaptic transmission, glutamatergic (8); presynaptic modulation of chemical synaptic transmission (4); regulation of neuromuscular synaptic transmission (8)
Aspect: biological process
Evidence codes: IBA biological aspect of ancestor; IEA electronic annotation; IGI genetic interaction

Genes annotated directly (4):
- dys-1 (Dystrophin;Dystrophin-1): involved in, IEA
- dyb-1 (Dystrobrevin-1): involved in, IEA
- slo-1 (BK channel;Calcium-activated potassium channel slo-1): involved in, IGI with WB:WBVar00143062 PMID:11738032; IEA
- eat-16 (RGS domain-containing protein;Regulator of G-protein signaling 7): involved in, IGI with unc-43 PMID:11063685

Genes annotated directly: involved in, IBA (13):
- glr-5 (GLutamate Receptor family (AMPA))
- glr-3 (Glutamate receptor ionotropic, kainate glr-3)
- nmr-2 (Ionotropic glutamate receptor C-terminal domain-containing protein;PBPe domain-containing protein)
- glr-7 (GLutamate Receptor family (AMPA))
- glr-4 (GLutamate Receptor family (AMPA))
- nlg-1 (Carboxylesterase type B domain-containing protein;Neuroligin-1)
- hpo-9 (BTB/POZ domain-containing protein 9)
- dlgr-1 (NET domain-containing protein;Protein kinase domain-containing protein)
- glr-6 (Glutamate receptor ionotropic, kainate 2;Ionotropic glutamate receptor C-terminal domain-containing protein)
- glr-1 (Glutamate receptor 1)
- glr-2 (Glutamate receptor 2)
- pdr-1 (E3 ubiquitin-protein ligase parkin;RBR-type E3 ubiquitin transferase;Ubiquitin-like domain-containing protein)
- cpx-1 (Putative complexin-1)

Further genes annotated to more specific terms (81):
unc-26 pag-3 nssp-70 unc-77 best-1 eat-17 stg-1 sssh-1 mgl-1 rho-1 rpy-1 rap-1 daf-2 aex-1 fsn-1 mec-15 F35H10.10 C15H9.9 mgl-2 gbb-2 snt-2 dgk-3 gar-2 ina-1 unc-17
egl-21 egl-8 ZK669.5 snt-5 molo-1 aex-3 hlh-17 gar-3 sphk-1 ida-1 F36H9.7 pll-1 goa-1 unc-43 DH11.5 kcc-2 tbc-2 K11H12.6 mef-2 abts-1 egl-3 pkc-1 daf-16 vha-12 sol-2
gbb-1 sol-1 unc-122 cla-1 tom-1 rab-3 ric-3 inx-16 C07A12.18 C30A5.10 mig-2 unc-10 C27A2.8 lin-2 snt-3 unc-18 spc-1 mctp-1 unc-32 mgl-3 ric-19 F46C5.4 unc-75 snt-1 dnj-14
mig-15 slo-2 ced-10 nca-2 K11H12.7 unc-29
